Organism: Xenopus laevis
Source: Gene Ontology annotations
Aspect: biological process
Evidence codes: IEA electronic annotation

Genes annotated directly (2):
- kit.L (KIT proto-oncogene receptor tyrosine kinase L homeolog): acts upstream of or within, IEA
- kit.S (KIT proto-oncogene receptor tyrosine kinase S homeolog): acts upstream of or within, IEA

GO term: Fc receptor signaling pathway
The series of molecular signals initiated by the binding of the Fc portion of an immunoglobulin to an Fc receptor on the surface of a target cell, and ending with the regulation of a downstream cellular process, e.g. transcription. The Fc portion of an immunoglobulin is its C-terminal constant region.
Identifier: GO:0038093
Synonyms: Fc receptor signalling pathway
Parent terms: is a immune response-regulating cell surface receptor signaling pathway
